microRNA set: natural killer cell lectin-like receptor binding
Species: Mus musculus
Database: miEAA, miRPathDB GO Molecular function mature

microRNAs (5):
- mmu-miR-148a-3p
- mmu-miR-148b-3p
- mmu-miR-152-3p
- mmu-miR-1960
- mmu-miR-378a-3p
